# Brown-Vialetto-Van Laere syndrome 1

Organism: Danio rerio
Source: Alliance of Genome Resources disease annotations
Evidence codes: IEA electronic annotation

A Brown-Vialetto-Van Laere syndrome that is characterized by progressive bulbar palsy with sensorineural deafness that has material basis in homozygous or compound heterozygous mutation in the C20ORF54 gene (SLC52A3) on chromosome 20p13.

Associated genes (1):
- slc52a3-1 (solute carrier family 52 member 3-1): implicated via orthology, IEA based on SLC52A3 (Hsa)

Identifier: DOID:0080785
Synonyms: BVVLS1
Parent terms: is a Brown-Vialetto-Van Laere syndrome; is a autosomal recessive disease
